ERF (ETS2 repressor factor)
Homo sapiens, ChEA3 tissue library, lung

Content: genes co-expressed with the factor in samples of this tissue

Co-expressed genes (300):
GSK3A, CIC, SCAF1, SUPT5H, HNRNPUL1, PAK4, PAF1, RAB35, ACTN4, SAMD4B, FBL, CLPTM1, ZNF768, HNRNPL, KLF16, SACK1G, HEXIM1, PRR22, KCTD15, FBXO17, SYMPK, EPHA2, PTMS, KMT2B, SPINDOC,
U2AF2, CIZ1, CDC42EP4, MEGF8, SLC4A2, ATXN7L3, NECTIN2, CNOT3, CTDNEP1, RABL6, ANKRD52, CCAR2, UBALD1, RBM42, SOX12, RBM10, FBXL19, CENPB, CCDC97, SIX5, TFE3, FBRS, UBE2Z, ZC3H18, SMYD5,
SENP3, SCRIB, GJD3, PRAG1, YWHAG, ZCCHC3, PELP1, AHCY, MAFG, SMARCD1, TOMM40, ANAPC2, MAP3K10, DDX54, SRC, PTPA, AKT1S1, TNFRSF10B, ZNF777, CTC-360G5.8, PKN3, POLRMT, TKT, ZNF598, ATP2A2,
SLC2A4RG, TSSK5P, TMEM250, PTBP1, LASP1, ZNF865, NELFB, TRIM28, CDK16, G6PD, RNF40, DBNDD1, NUMBL, CDR2L, LARP1, HIRA, TOR4A, CLUH, IER5L, MTA1, CUEDC1, BOP1, ATXN2L, PRR12, GLI1,
REXO1, PCNX3, GTPBP6, ZNF787, TNFRSF1A, ESRRA, COQ8B, ARHGDIA, GOLGA8T, RHPN2, IGF2BP1, IQSEC2, ENTR1, ARHGAP39, KDM5C, AP2A1, RRS1, SARS2, GLIS2, MGAT4B, FAM131C, LRRC59, RAI1, DHX38, PPP5C,
GIPC1, KIFC3, KLC2, PPRC1, SF1, MED25, TARBP2, TEX261, RPS16, GNB2, PRPF19, STRN4, AP3D1, SLC1A5, SLC10A4, SETD1A, PFKP, BCL9L, ZMYND19, PKM, RCC1L, CARM1, SSRP1, SLC7A5, RUSC2,
TATDN2, USF2, MYPOP, CAPN15, KDELR1, CEP170B, SPATA20, FXR2, OR1F1, RAB5C, CCT7, GIT1, DYNC2I2, HSF1, AXIN1, TWNK, RP11-501C14.7, RCCD1, SIPA1L3, TRIM16, MAFK, FOXK2, LMNB2, PHRF1, ENTPD6,
PLCD3, PATL1, TAF6, MGAT5B, UBA2, NFKBIB, SRXN1, NAT14, LRFN4, UBA1, GCN1, DHX34, JADE2, UBQLN4, DLST, VPS37D, TRAF7, ADM5, MRPL12, CDC25B, ELK1, LMTK3, BCAR1, SMPD4, PCGF2,
CCDC106, PGD, PHC1P1, PTOV1, CCDC86, SAE1, SNRPA, TUBB4B, FZD2, AIFM2, ALYREF, BAG6, WIZ, KRT81, AP1S1, ZNF282, NKX3-2, DDX23, NOLC1, GLDC, MLLT1, GGN, FAM168B, INTS1, INPP5E,
SCARB1, NR0B1, SART1, SRF, KHSRP, ABL1, HNRNPUL2-BSCL2, PHKA1, ALDH4A1, EPB41L1, PPP1R16A, SLC27A4, SLC6A6, AEN, PVR, GEMIN4, PRMT1, HCN2, NME4, ATN1, SNX12, MEN1, ABTB2, ISOC2, NIBAN2,
DNAAF5, ZBTB5, MISP, NACC1, H2AB3, OSGIN1, AKR1B10, DLG5, SLC25A3, RPS6KA4, FOXM1, HCFC1, MLF2, WNT7B, GSR, KAT2A, PLCB3, ACLY, FGD1, EDC4, CAPNS1, IRAK1, GTF2F1, HNRNPA0, SUPT6H,
RPS17, TSPAN17, LONP1, CLN6, PLEKHG2, USP5, ULK1, ASIC3, LRFN3, AKR1C3, ITGB5, RP11-496I2.5, CBX8, POM121, AKT2, TELO2, TCOF1, CAD, AP2B1, CLASRP, LRRC20, HOXB8, PTDSS2, EIF5A, PPP6R1
